Organism: Xenopus laevis
Source: Gene Ontology annotations
Aspect: biological process
Evidence codes: IEA electronic annotation

Genes annotated directly (2):
- dusp10.L (dual specificity phosphatase 10, gene 1 L homeolog): acts upstream of or within, IEA
- dusp10.S (dual specificity phosphatase 10, gene 1 S homeolog): acts upstream of or within, IEA

Further genes annotated to more specific terms (63):
- ambra1.S (autophagy/beclin-1 regulator 1 S homeolog)
- bcl6.L (BCL6, transcription repressor L homeolog)
- bcl6.S (BCL6, transcription repressor S homeolog)
- brd4.L (bromodomain containing 4 L homeolog)
- brd4.S (bromodomain containing 4 S homeolog)
- cbfa2t2.L (CBFA2/RUNX1 translocation partner 2 L homeolog)
- cdh2.L (cadherin 2 L homeolog)
- csf3.L (colony stimulating factor 3 L homeolog)
- csf3.S (colony stimulating factor 3 S homeolog)
- ets1.S (v-ets avian erythroblastosis virus E26 oncogene homolog 1 S homeolog)
- fbn1.L (fibrillin 1 L homeolog)
- fbn1.S (fibrillin 1 S homeolog)
- fbxw7.L (F-box and WD repeat domain containing 7 L homeolog)
- fbxw7.S (F-box and WD repeat domain containing 7 S homeolog)
- fgf13.L (fibroblast growth factor 13 L homeolog)
- foxd3.L (forkhead box D3 L homeolog)
- foxd3.S (forkhead box D3 S homeolog)
- foxg1.L (forkhead box G1 L homeolog)
- foxo3.L (forkhead box O3 L homeolog)
- fxr1.L (FMR1 autosomal homolog 1 L homeolog)
- fxr1.S (FMR1 autosomal homolog 1 S homeolog)
- gpr137b.L (G protein-coupled receptor 137B L homeolog)
- hes2.L (hes family bHLH transcription factor 2 L homeolog)
- jup.S (junction plakoglobin S homeolog)
- kdm1a.L (lysine (K)-specific demethylase 1A L homeolog)
- klhl25.L (kelch like family member 25 L homeolog)
- mturn.S (maturin, neural progenitor differentiation regulator homolog (Xenopus) S homeolog)
- notch3.L (notch 3 L homeolog)
- numb.S (numb homolog S homeolog)
- numbl.L (numb homolog-like L homeolog)
- pak3.L (p21 protein (Cdc42/Rac)-activated kinase 3 L homeolog)
- pithd1.L (PITH (C-terminal proteasome-interacting domain of thioredoxin-like) domain containing 1 L homeolog)
- pou5f3.2.L (POU class 5 homeobox 3, gene 2 L homeolog)
- prmt1.L (protein arginine methyltransferase 1 L homeolog)
- prmt1.S (protein arginine methyltransferase 1 S homeolog)
- prtg.L (protogenin L homeolog)
- prtg.S (protogenin S homeolog)
- qki.L (QKI, KH domain containing, RNA binding L homeolog)
- qki.S (QKI, KH domain containing, RNA binding S homeolog)
- rara.S (retinoic acid receptor alpha S homeolog)
- rassf10.L (Ras association (RalGDS/AF-6) domain family (N-terminal) member 10 L homeolog)
- rbm15.L (RNA binding motif protein 15 L homeolog)
- rbm15.S (RNA binding motif protein 15 S homeolog)
- rflna.L (refilin A L homeolog)
- rflna.S
- rflnb.L (refilin B L homeolog)
- rflnb.S (refilin B S homeolog)
- rnf10.S (ring finger protein 10 S homeolog)
- serpinf1.L (serpin peptidase inhibitor, clade F (alpha-2 antiplasmin, pigment epithelium derived factor), member 1 L homeolog)
- sh3rf1.S (SH3 domain containing ring finger 1 S homeolog)
- skic8.L (SKI8 subunit of superkiller complex L homeolog)
- sox12.S (SRY-box 12 S homeolog)
- tesc.L (tescalcin L homeolog)
- tgfb1.L (transforming growth factor beta 1 L homeolog)
- tmem178a.S (transmembrane protein 178A S homeolog)
- tmem98.L (transmembrane protein 98 L homeolog)
- ventx1.L (VENT homeobox 1 gene 1 L homeolog)
- zfp36l2.L (ZFP36 ring finger protein-like 2 L homeolog)
- zfp36l2.S (ZFP36 ring finger protein-like 2 S homeolog)
- zfpm1.L (zinc finger protein, FOG family member 1 L homeolog)
- zfpm1.S (zinc finger protein, FOG family member 1 S homeolog)
- zic2.L (Zic family member 2 L homeolog)
- zic2.S (Zic family member 2 S homeolog)

GO term: regulation of cell development
Any process that modulates the rate, frequency or extent of the progression of the cell over time, from its formation to the mature structure. Cell development does not include the steps involved in committing a cell to a specific fate.
Identifier: GO:0060284
Parent terms: is a regulation of cell differentiation
Regulates: regulates cell development
Child terms with annotated genes: positive regulation of cell development (19); negative regulation of cell development (23); regulation of neurogenesis (27); regulation of chondrocyte development (4); regulation of hemopoiesis (35)
